Organism: Mus musculus
Source: Alliance of Genome Resources disease annotations
Evidence codes: IEA electronic annotation

Associated genes (1):
- Wrap53 (WD repeat containing, antisense to Trp53): marker via orthology, IEA based on WRAP53 (Hsa)

Disease: glottis squamous cell carcinoma
A squamous cell carcinoma that is located in the glottis.
Identifier: DOID:7031
Synonyms: epidermoid carcinoma of the glottis; squamous cell carcinoma of glottis
Parent terms: is a glottis carcinoma; is a Aerodigestive Tract Squamous Cell Carcinoma
